Disease: ciliary dyskinesia, primary, 51
Species: Homo sapiens
Database: GenCC gene-disease validity submissions
Identifier: MONDO:0957396

Genes (1):
- BRWD1 (bromodomain and WD repeat domain containing 1): limited (autosomal recessive, Ambry Genetics); limited (autosomal recessive, Labcorp Genetics (formerly Invitae)) PMID:31959991; limited (autosomal recessive, PanelApp Australia) PMID:33389130
